# MP_ABNORMAL_PARAXIAL_MESODERM_MORPHOLOGY

Organism: Mus musculus
Source: MSigDB 2026.2.Mm, Mammalian Phenotype Ontology

any structural anomaly of the mesoderm located bilaterally adjacent to the notochord and neural tube; on segmentation, paraxial mesoderm forms the paired somites

Members (35):
- Adam10 (a disintegrin and metallopeptidase domain 10)
- Dact1 (dishevelled-binding antagonist of beta-catenin 1)
- Ddx11 (DEAD/H box helicase 11)
- Dll1 (delta like canonical Notch ligand 1)
- Dll3 (delta like canonical Notch ligand 3)
- Drap1 (DR1 associated protein 1)
- Epb41l5 (erythrocyte membrane protein band 4.1 like 5)
- Exoc4 (exocyst complex component 4)
- Fgfr1 (fibroblast growth factor receptor 1)
- Foxa2 (forkhead box A2)
- G6pdx (glucose-6-phosphate dehydrogenase X-linked)
- Gt(ROSA)26Sor (gene trap ROSA 26, Philippe Soriano)
- Hira (histone cell cycle regulator)
- Itga5 (integrin alpha 5 (fibronectin receptor alpha))
- Kat2a (K(lysine) acetyltransferase 2A)
- Kmt2a (lysine (K)-specific methyltransferase 2A)
- Lrp6 (low density lipoprotein receptor-related protein 6)
- Mecom (MDS1 and EVI1 complex locus)
- Mesp1 (mesoderm posterior 1)
- Mesp2 (mesoderm posterior 2)
- Mib1 (MIB E3 ubiquitin protein ligase 1)
- Mixl1 (Mix paired-like homeobox)
- Msgn1 (mesogenin 1)
- Nckap1 (NCK-associated protein 1)
- Nup133 (nucleoporin 133)
- Pdpk1 (3-phosphoinositide dependent protein kinase 1)
- Poglut1 (protein O-glucosyltransferase 1)
- Prkar1a (protein kinase, cAMP dependent regulatory, type I, alpha)
- Rtel1 (regulator of telomere elongation helicase 1)
- Ski (ski proto-oncogene)
- Supt20 (SPT20 SAGA complex component)
- Tbx6 (T-box 6)
- Tcf15 (transcription factor 15)
- Wnt5a (WNT family member 5A)
- Zfp568 (zinc finger protein 568)

Exact source: MP:0008029
